Set: PMC10171113-crc-22-0520-s03.xlsx-DM Prom Methylated Sarcoma-Unnamed 3 DMPK
Species: Homo sapiens
Database: Enrichr library Rummagene kinases
Study: PMC10171113
Set type: gene sets mined from supplementary tables of open-access papers
Resource: https://rummagene.com/

Genes (47):
ABCB1 ADAM28 ADAMTS18 AGMO AMPD1 ASCC1 C1QTNF7 CARD6 CD4 CNEP1R1 CNGA2 CSPG5 DSPP EPSTI1 ETFBKMT FURIN GJA8 GPER1 GSDMC HPN IL20RA ITFG1 KLHL1 LDB2 LGALS8
LHFPL7 LMO3 LTBR MMP10 OR10S1 OR8D4 PRC1 PXYLP1 REM2 RTP4 SACK1E SLC17A9 ST6GALNAC1 STX19 TCIM TMEM140 TMEM190 TOGARAM2 UPK1B VWA1 VWA3A WDR41
